# hexokinase activity

Organism: Schizosaccharomyces pombe
Source: Gene Ontology annotations
Aspect: molecular function
Evidence codes: EXP inferred from experiment; IDA direct assay; IEA electronic annotation

Catalysis of the reaction: ATP + D-hexose = ADP + D-hexose 6-phosphate.

Genes annotated directly (2):
- hxk1 (hexokinase 1): enables, IDA PMID:8549830; EXP PMID:9790975; IEA
- hxk2 (hexokinase 2): enables, EXP PMID:9790975; IEA

Identifier: GO:0004396
Parent terms: is a phosphotransferase activity, alcohol group as acceptor; is a carbohydrate kinase activity
Child terms with annotated genes: glucokinase activity (2); fructokinase activity (2); mannokinase activity (2)
